Organism: Homo sapiens
Source: ChEA3 tissue library, skin
Content: genes co-expressed with the factor in samples of this tissue

Co-expressed genes (300):
DCAF1, WDR82, UBE3C, RBM12, URB1, KDM5C, NUP205, RP11-568G11.4, SETDB1, TOMM20, BLTP2, PDS5A, UBQLN1, PIK3R4, USP19, TASOR2, MCL1, CNOT1, USP24, CAPRIN1, XPO5, DHX9, CHD4, NUFIP2, TRAPPC10,
CSTF2T, LRPPRC, ARPP19, RCC2, UBA2, ICE1, RLIM, C11orf42, RP11-403I13.10, DDB1, NUP153, FBXW11, CHD8, DDX6, DHX30, URB2, TCF20, DHX15, RP11-385J1.3, GTF3C1, AFG3L2, GNA13, RPRD1A, PIP5K1A, PLCG1,
SERBP1, DIP2B, DIS3, NSD1, GTF2I, ETF1, USP1, PYGO2, TBC1D14, ZBED4, BTBD3, HTT, XPO1, DYNC1H1, SMG5, RBM22P3, PAN2, MTA2, KHNYN, POLR1B, CAMSAP1, ZNF853, EWSR1, EIF4H, SRSF1,
RPL4, IPO7, SCAF8, NCKAP1, AHCTF1, ATXN1L, HEATR1, MIB1, EIF4G2, IARS2, PACSIN2, GOLGA2P7, ANAPC1, SMCR8, AGFG1, EEF2, HERC2P10, HNRNPU, NUP133, RFWD3, FOXK2, EIF3B, TRIP12, NUP98, HUWE1,
FMNL2, WRNIP1, ZNF592, SMARCD1, GCN1, SOCS7, ZNF24, RPL6, GTF3C4, ZBTB5, DAQB-331I12.15, BRD2, WDR33, BRPF1, MTOR, AMER1, EPB41, ZNF664, SPAG9, TRRAP, NOP9, ZNF768, ELMO2P1, SP1, PRPF8,
KRT18P6, CDC25A, ARHGAP19, HNRNPK, ELP1, CHST11, SNRNP200, FAM218A, ANP32A, SLC6A15, RPS7, GCNT7, KLHL11, TMPO, RNF40, CERS6, ZKSCAN8, ADAR, HMGN1, RRP1B, DDX17, CMTM4, HMGXB3, ADAM17, DENND6A,
SPTAN1, LRBA, TP53TG5, GAD1, ILF3, PTBP1, MAML1, HSPA9, UBN1, XPO4, PPP3R1, CBX3, DENND11, ATRN, AMMECR1L, CELF1, ZXDC, SUN1, FAM199X, ESYT2, FBXO28, OTUD4, ACIN1, CHTOP, TOPBP1,
LEMD2, CEP85, ARFGEF2, NR2C2, FOXJ3, UGGT1, PDCD11, CAND1, AK2, FAM20B, PRRC2A, NKRF, XPR1, RBM14, ANKRD27, SF3B3, RP1-224A6.8, ECPAS, URI1, DDX21, MAPK1, DHX34, MACROH2A1, NUCKS1, KLHL25,
PCNX1, TNPO1, AMBRA1, DIPK1B, KLC1, RP5-916O11.3, CSNK1E, EIF4B, BCL2L11, VHL, DCAF8, SMURF1, IGSF3, CH17-296N19.1, RNF169, EXOC4, ARHGAP5, HIRA, ZNF646, NUCLEOLIN, NEURL4, RP4-633I8.3, RP11-17E4.1, RP11-488L18.4, RPS6KA3,
ZDHHC20, OR2C3, ZFYVE9, KDM3A, PES1, PLEKHG3, POLR1A, UPF1, APH1A, FAM168B, TTLL4, SENP3, AHNAK, USP10, BCOR, CHRNB2, NCAPD3, LMBR1, LIMD1, MIEF1, SBF1, LMNB1, RBM15, RPTOR, REPS1,
CLTC, SON, MANEAL, CCT4, KRT8P29, YWHAG, IVNS1ABP, GTPBP1, ATP2A2, SSRP1, EIF3C, ACACA, PBX2, CMTR1, AVL9, RBBP8, CKAP5, ATP1A1, YBX1, MTMR8, DHX37, CHTF8, KDM1B, KHSRP, RP5-862P8.2,
FAT1, SLC45A3, ARHGEF11, PICK1, PHRF1, CRKL, TAF5L, MTMR3, CYFIP1, PIP5K1P1, INTS8, AFDN, ZNF740, TAS2R3, DIDO1, CHML, MGAT5, RPS17, OCRL, CCAR2, PLXNA2, ITPR3, TOMM70, EHD4, SFPQ

Transcription factor: POGK (pogo transposable element derived with KRAB domain)
